Gene list: Decreased Primary Ovarian Follicle Number MP:0011125
Species: Mus musculus
Database: Enrichr library MGI Mammalian Phenotype Level 4 2024
Set type: genes associated with a phenotype
Resource: http://www.informatics.jax.org/

Genes (24):
Bmi1, Irs2, Mei4, Sycp2l, Cpeb3, Tmco1, Rec114, Fshr, Top6bl, Smad3, Hsf2bp, Lep, Tbpl2, Atr, Brip1, Scai, CCDC169-SOHLH2, Nsmf, Prop1, Prlr, Hmmr, Safb, Ranbp9, Polr3h
